Set: PMC7266379 F1
Species: Homo sapiens
Database: Enrichr library PFOCR Pathways 2023
Study: PMC7266379
Set type: genes read from a pathway figure of a published paper
Resource: https://pfocr.wikipathways.org/

Genes (89):
GCH1, HABP2, POLE2, CDK1, POLE3, PSMC3IP, A2M, IKBKE, F8, PSMB4, HSP90AA1, FDX1, VAMP2, PSMD12, TOP2A, ATP2C1, LTA4H, CPT1A, CDK2, RAD51, PNP, PSMD14, PSMB3, PSMD9, CRYZ,
PARP2, MTHFR, GLUL, PSMB6, CHD1, MTHFD1, GOT1, POLA2, MCFD2, IMPDH1, AURKB, POLA1, PPIF, PSMD13, CTH, HDAC2, DHODH, CDK4, MYC, PPAT, RPS6KB1, HINT1, SHMT2, HDAC1, TUBB,
TUBD1, DHFR, MAP3K7, KIF11, PSME2, SLC25A6, POLE, PLK1, MTFMT, HPRT1, ATIC, SEPSECS, PSMC3, TUBG1, AURKA, DNMT1, PSENEN, CDK12, CENPE, CHEK2, TYMS, CHEK1, PSMC6, MTTP, CHUK,
SIRT7, SLC25A5, SHMT1, POLE4, SMPD4, CPT2, MLST8, DHPS, PNP2, PPARA, BIRC5, RRM2, RRM1, TPP2
